Set: oligonucleotide
Species: Homo sapiens
Database: Harmonizome dataset GeneRIF Biological Term Annotations
Set type: biological term
Association: gene-biological term associations from literature-supported statements describing functions of genes
Measurement: association by literature curation

Genes (66):
MDM2, PCSK9, RPS3, ADH4, TNFAIP3, POU2F1, KRAS, FEN1, ATF1, BCL2L1, AFP, TERC, POLD2, PIF1, SP1, SREBF1, PNKP, MMP7, VWF, MUC1, NFYB, POLD3, TERT, CFLAR, NKX3-1,
DDIT4, MUC2, IRF1, NOX4, CLU, DCLRE1C, HBG1, CREB1, XIAP, HMHB1, TRADD, RAF1, IL4, MALL, TNFRSF10A, ADAR, RET, BCL2, FAS, VEGFC, BIRC5, GATA3, PTEN, GP1BA, NFYA,
RHCE, LDLR, RARA, ZNF219, STAT6, MDK, NFYC, NKX2-8, KSR1, MCTS1, TP53INP1, TP53, MIR155, LRP5, TLR9, DMD
